MAPK12 (mitogen-activated protein kinase 12)
Homo sapiens, KEA3, STRING library

Content: functional partners from STRING

Associated proteins (2143):
ARL6IP1, PTPN13, SIAH1, LIMD1, CFLAR, PRKCH, ATAD1, NUDT14, IRAK4, UTRN, PATZ1, STYXL2, TP73, CNN2, IGDCC3, TUBG1, SACM1L, NPR2, CIMAP1B, FEV, RHOB, VARS2, VPS26B, PKN3, VAT1,
RTCB, ELOF1, ETV5, AEBP2, TUBA8, CDYL, RAPGEF1, ANKRD36C, PTGS2, ACVR2A, RHOT2, TPTE2, BCKDK, SNTB1, MCM9, SENP6, ECI1, SMYD4, RASD1, ETV1, CAPN10, ANKMY2, CIB3, HECW1, MYOD1,
HERC4, ZBTB24, USP6NL, TUBB2B, CDKN3, RHOH, DIRAS1, SLC2A1, PSTPIP2, ANKS3, DUSP18, ANKAR, ABLIM1, NET1, TOM1L1, NOX1, PRDX1, ERAS, FOXO1, TUBA3D, PCYT1A, ARFGAP1, MRPL44, KLHL13, PPIP5K2,
CASP1, PTPRO, SDK2, CHEK1, FARSB, IP6K1, SMPD2, TPTE, MAP3K21, TUBB2A, KLHDC7B, LRRC7, SKIC3, RHOBTB3, DNAJC27, DSCAM, RIPK2, TCF12, CS, KDM6B, TGFBR2, PRKCI, EEPD1, NUP107, NOX3,
ACVR1, KDM6A, PPP1R12A, BPTF, SLC44A2, GNA12, JUND, BOLA2, SGTA, FEM1A, MAPK1IP1L, GNA14, STYXL1, AURKC, PTPN12, CNPPD1, GRTP1, SOD2, PTPRR, NPR1, LIMK2, NFKB1, RALY, PLXNB1, PPP3CB,
INPPL1, HIPK2, PPP6C, SMAD2, PLCD4, MKNK1, CDC45, PLCD3, DAPK2, MAPK8IP1, GUCY1B1, ILRUN, LDHA, POF1B, ASAP2, MELK, CASP3, SLC16A9, ZCRB1, SOX30, RRAD, PRDX3, EXOSC4, E2F6, DCAF11,
UBE2J1, ZFP1, PPP1R16B, POTEE, PTPRN, FDFT1, MAP4K2, MAGOHB, REM1, MAPT, CKS2, PTPRD, RALGAPA2, DYRK4, GEM, UBE2B, DUSP13B, TNS2, SUPT20H, SMAD4, AUH, JAK3, EIF4B, PPP4C, SLC9A2,
FMN1, CYB5R5, CDC42BPA, GNAO1, RAD51D, CCDC144A, BAG3, SNRNP70, UBE2T, CAPRIN1, MAPK13, BATF3, PGS1, SFN, ULK3, CUX1, SLIRP, ALK, ATF2, ARHGAP29, SMURF1, WDR31, DUSP5, CAPN15, YME1L1,
TUBA3E, CDKN2A, MAP3K2, FADD, CCNG1, MOV10L1, GNGT2, FRMD4B, ITCH, CLTCL1, S100A3, CASP5, MAPKAPK5, UBE2W, CCND2, BCL6, SRPK1, NFKBIE, NSF, PRKAR1A, ATP2C2, SCAND3, RAP2C, CARM1, ZNF512B,
MAPK3, PTPN23, SPRR1B, MYOG, KIF19, NR4A1, SSH2, SUPT5H, CCT6A, STK25, PRKG2, PIK3C2G, KIF5A, TCF4, BTF3, FA2H, CAMK4, HSPA5, WDR88, ATP2B2, ANKRD36B, ERCC4, MYH11, ARID4B, PATJ,
CDK18, INVS, TRAF6, WNT5A, BRPF3, TUBA1C, STYX, PRICKLE3, ERBIN, SKIC2, MCM6, PCBP4, EPHA10, TSSK3, TBC1D22A, EP300, KIF5B, FKBP4, SPEG, CYCS, FANK1, CAPN11, KSR1, RND1, CRY1,
UBE2E2, KIF18A, HSP90AB1, SMAD5, DCC, SIPA1, CAPN9, MKKS, HSF4, PRPS2, KLHL29, EFHB, RAD51, GSR, SOX21, PTPRE, MAMDC4, RAB2A, DYRK1B, MFAP4, RPS6KB2, CAMKV, HECW2, DDX60, CARD8,
CTNNA1, BRCA2, AGAP1, TSPYL5, PKN2, TNNI3K, HNRNPD, PDIK1L, DUOX2, HIPK4, POLR2C, NCAM1, YY1, SOX11, GLIS2, SOX2, DCLK1, TRA2B, WDR5B, BCR, TUFM, DUSP28, FAM53B, SUPT4H1, TIA1,
EFL1, SLC25A4, MOK, SRBD1, WDR38, PDK4, KANK3, KLHDC1, XPO1, FANCG, MAGI3, TPM1, IGF1, AFG2B, ANKRD30A, PHLPP1, STK32C, ZNF205, CDH4, FOXO3, CLU, LMNB2, SPTLC1, SNX14, INA,
PC, CDK13, ITIH1, RHBDL3, MBP, RPS6KL1, AKT1, TUBB, PTPN2, NME9, CCT5, RASL11A, RHOBTB1, PAK4, CYB5R3, BRDT, E4F1, NME5, FHL1, ARL5A, NTRK3, ARL15, MAPK9, ZNF768, SNX15,
CDC7, ASH2L, ATP5F1D, MAP3K4, NUP37, ADCY2, CCNE1, PSME4, AMHR2, ARL4C, ANKRD46, CARD16, PPP1R16A, MAP3K12, ABR, RPTOR, WSCD1, FBLIM1, GCAT, PPP1CA, TUBB4A, GINS2, PTGS1, JUN, NME3,
IL1B, KANK4, SH3PXD2B, STIP1, PCBP2, RABL2A, TDP2, CLHC1, KREMEN1, PPP6R2, KLC2, PP2D1, HSPA1L, SLMAP, SRF, WWTR1, SMYD5, GPN2, SLC9A8, PKM, ANKEF1, WDR5, SRPK3, SOX12, MYH9,
CACNB3, TRPA1, CHODL, CARD17P, TUBE1, TAB2, IKBKG, MCM3, RASGRP2, DAD1, MYO5B, RICTOR, SCRIB, PPP1R27, ADCY7, ANKRD6, MYH2, RAD1, SRSF9, GABPB2, NEFL, SLC9C2, DDIT3, BNIP2, CDC42BPG,
ITGB5, SEMA4D, ZBTB47, PPEF2, PLCL1, ADCY6, RAC3, PEA15, ARF4, UBE2L3, PRKCE, GRIN1, EGR1, SLC9B2, NLRP5, NLRP9, XPO6, UCP3, NFKB2, REM2, UBR5, HDAC6, ANKDD1B, CCT7, SLC2A12,
PICK1, PLCB3, CDC42EP5, SLC2A6, ARSG, JAK2, RPS6KA1, XPO5, MLST8, UBE2D1, ANKRD35, SP1, EIF2A, GLI4, RIPK4, RFXANK, NME1, CSNK2A3, MAPK8, RGS3, AMPH, TUBB1, COX5B, CPLANE2, ROR2,
OSR2, TEC, ANKRD29, ANKRD18A, CPXM1, WSCD2, CHUK, TSPYL1, RABGEF1, DNAJC6, PER2, EPHA6, SHC2, GADD45GIP1, CHP2, ATP2B1, MALRD1, EPM2A, PIGG, ECHDC1, GNAZ, A1BG-AS1, SGCA, KIF18B, ATP5F1A,
MYH7, TEAD3, CSNK1G1, VTA1, PLCE1, ANKRD20A4P, ASB12, OXNAD1, ASB8, MST1, GFPT2, ILKAP, GPR146, WDR27, NFE2L1, SRSF1, EEF1A2, RHOC, FZD2, ZFP36, TUBB8B, EFEMP1, HS2ST1, DYRK3, MAPK15,
RUVBL1, ADCY5, UBE2O, MAP3K10, RIT1, SRSF5, UMPS, SOX13, CCT3, ZFX, IRAK3, NOD1, ZNF618, WDR49, MCM8, GRID2IP, PDP1, RNASEL, ATP2A1, SUOX, EZR, TONSL, STK32A, LRRC17, BLK,
TUBB4B, GNG3, ROBO1, ELK1, PKN1, DMD, MYL11, MEIOSIN, MCMDC2, AXL, CAT, SEC61B, MKNK2, CIB1, ESPNL, NAA16, ANKHD1, LIMCH1, ZNF532, HNRNPM, GUCY2F, AFG2A, NCF2, LEO1, OIT3,
TEAD4, CARD6, ADCY8, POLR1A, EIF4EBP1, SMARCA2, GSK3B, BRAF, CCDC85C, PPP3CA, PACSIN3, FHL2, RASGEF1B, FOSB, SLC44A5, RAD51C, ANKRD45, ADRB3, SH3BP5, CCT4, PRKCD, PPM1K, PIK3R1, TAGLN2, AURKB,
FLI1, WT1, DIRAS3, CCND1, METRNL, PPP5C, HSPB1, ARFGAP3, RAI14, PPP1R12B, STK4, EPHA2, CSRP2, YWHAG, BARD1, HERC6, TUBA1A, ASB1, ANKRD7, NBR1, TSSK6, CDC42BPB, ARL17A, RAB4A, MAP3K13,
TSSK4, TRABD, PARP11, NANOG, ANKRD60, HSPB2, RALGPS1, PPARGC1A, ASB18, BRSK2, RAB11B, PXN, GAK, ABL2, STK39, OXA1L, IP6K2, EDC4, FMNL1, PLEKHA5, PEX1, ARAP1, ATF7, NEFM, MAPK14,
SYK, POU3F1, ANKRD2, PIK3C3, ASB2, VCP, SMAP2, NEO1, ASB14, CEP55, NME4, SNCAIP, SF3A3, PHACTR2, UBE2G1, STK38L, SGK1, PRPH, RHOA, ERBB4, GAPDH, BMPR2, ARL4A, GNAS, PLEKHA7,
TUBA1B, SIPA1L3, INSR, IGDCC4, STK35, ZFP3, DUSP22, TAB1, ISOC1, NEFH, ANKRD20A2P, EIF4H, CASKIN1, ZFP91, CHP1, ACTN3, SLF1, PTEN, ACVR1C, KIF5C, SHC1, PDK1, SMAD3, NFKBIB, LDHB,
GNGT1, GARNL3, UBE2D3, JARID2, QKI, DRC11, FANCM, MED1, POLR2A, CCDC34, NFKBIA, HSF5, LRRK1, ANKRD16, CASP10, PPP1R13B, BIN3, PRKAA2, LIMS2, UBE2E1, VEGFA, STARD5, RND2, BLNK, PPP3CC,
ZIC3, DUSP4, SOX7, GNB3, CDK17, CALM3, NLRC5, MAP3K1, MAP3K8, SMURF2, DAPK1, BAG6, MCM4, ACAP2, ANKS4B, ATP5PB, TRPS1, CLK3, RAB39B, PTPN1, ANKRD9, RIT2, CILK1, SLC2A13, RHOBTB2,
HNRNPA1, ACAT1, ANKS1A, PRICKLE4, LIMS3, CDKN2D, PHLPP2, PRKDC, CYBB, SSPN, RAP2A, IKBKE, PIK3CG, DUSP3, RIOK2, DUSP15, CDK20, RIOK1, GATA4, ACVR2B, PPP2R2B, ANKRD20A1, PDGFRL, ECPAS, CAPN14,
ARL9, CD44, MAP2K6, ATP6V1A, TRIM23, TNKS2, PDK2, ARL10, TIMM10, ZNF280A, ACTG1, TBK1, PUM2, MUSK, CRTAP, PCBP3, ACTG2, ATP2A3, TMEM115, PNPLA6, ESPN, DRC11L, NCK1, LIMK1, MYF6,
EPHB4, ATR, MAPKAP1, RFC5, TP53, MAGIX, TESC, PLPPR5, SMYD1, ARAP2, CASP16P, ATAD2B, HIPK1, RBM34, ANKRD42, PDK3, SHANK1, TAB3, TEAD1, RPS6KA3, CDK15, ADCK5, NBEA, IGF1R, ACTC1,
RND3, CAMK1, RASL10B, ANKRD22, RHEB, HSPA4, RERGL, CDC25A, HNRNPA1L2, SCNN1B, SALL2, PHKG1, CEBPB, TNKS, SGTB, RALGPS2, NRARP, CCNG2, DAAM1, NF2, MRPS33, SLC7A6OS, NAXE, UHMK1, PYGM,
SUMO1, AGAP6, VRK3, PTPN6, PLD2, INF2, ATF3, ALAS1, UQCRC2, HNRNPCL2, HNRNPC, GAS7, FEM1C, ANKRD26, ZNF579, MAP3K7, SRSF12, SNTA1, SOX9, NCBP1, OBSL1, PTPRN2, ADCY4, ARHGAP9, ADCY9,
ECHDC2, GNA13, TCP1, LRRK2, BATF2, EEF1G, PRKAR1B, RASL10A, MYC, NFKBID, NCBP2, PTPN14, MTREX, NGF, FBXL6, CAPN3, ASZ1, RIPK1, GAS2L3, ASAP3, ARL13B, DIS3L2, CAPN1, AGFG2, CCNI,
PPIP5K1, TBX19, SOX10, HSPA4L, ARPC4, PTPRU, HSF2, AKT3, CAMK1G, STK24, ANKRD65, LCK, TUBG2, RHOV, TCEA1, CREB1, YAP1, CCNB1, CYB5B, RRAS, DUSP2, RAB4B, PAK2, KIDINS220, EPHA3,
NEK11, POTEJ, PRKCZ, TYRO3, ANKRD49, TPR, PHACTR3, SCEL, DCLK2, BBS10, TSSK1B, TUBAL3, TC2N, CDK3, NUAK2, MEF2A, HSPA9, WWC3, DUSP26, NIM1K, HNRNPDL, ENY2, SLC9A1, AKT2, RPS6KC1,
SLC9A6, YES1, AGFG1, WTIP, PRKACA, ADGB, SLC2A8, NEK9, MLKL, DDX6, ANKK1, SSH1, UBE2C, ITGB1BP2, RPS6KA5, KIF13B, PLD6, GNG7, MSN, ANKRD30BL, PLD1, DNAJC10, ACVR1B, NLRP4, DLG4,
RRAS2, EEF2, EEF2K, NCBP2L, ARL11, ZSCAN10, RAB2B, DYNC1H1, MYO9B, SLC9A9, ABTB1, HSFX1, NEDD4L, PPP5D1P, SBDS, CDC20B, KCNK6, MCM7, CYB5R4, PBK, RHEBL1, RERG, CTNNB1, STAT1, MYLK2,
TNF, UBE2D4, PUM1, ASB7, ASB15, CEP78, NCF1, KLF10, SH3PXD2A, PPP2R2C, TUBGCP3, HSF1, CDK1, MAP4K1, SHMT2, GATA5, PRDX6, GLRX5, HNRNPA3, GRB2, MRPS23, SRSF10, FGF5, IRAK2, RUVBL2,
MAP2K7, NRG2, RASL12, GNAL, GNB1, ARFGAP2, CDH2, WEE2, CDK14, MTOR, DUSP1, AQP7, TRIP12, FOXO4, CASP8, PBX2, PEX6, PTPRT, EGF, G3BP2, RHOT1, GNG12, PRP4K, WSB2, TCEA3,
DVL3, SPTLC2, ANKDD1A, CSK, RAB14, CLTC, RBBP8NL, PPP1CC, LMNA, CYTIP, ETS2, BRSK1, PLAG1, HERC3, UBXN7, ANKRD39, CSNK2A2, CAPS2, TESK2, TRIB1, CALM1, ETHE1, IFIT5, PTPRQ, SRC,
STK17A, CIRBP, MAPKAPK2, CUX2, CCT6B, SMAP1, RPS6KA2, TMTC2, NME1-NME2, ASB3, CSTF2, MAP2K2, RPL26, ZNF649, STKLD1, KRT20, MYH7B, FHDC1, FHL5, HSPB3, PTPN18, GAPVD1, AGAP4, MAP3K3, SOX4,
CDC37L1, NEK6, GTSE1, TGFBR1, CBX1, PLCH1, PPP3R1, RIPK3, ASB11, ANKRD61, NELFB, PDHB, ACTN4, FCER1G, CELSR2, CNN1, TGM6, CDK12, CASP2, MYH4, STK40, MAP3K5, HECTD1, ATP2C1, KLHL24,
NUDT12, HIPK3, HNRNPAB, FHL3, HADHB, SLC2A4, ASB4, GNAI2, PPM1A, BRD3, PER1, TRIB2, PCYT1B, CHEK2, RBMX2, GDI1, TSPYL2, ASB6, ARHGEF12, PRKAG2, PTPRS, GNA11, PDGFRB, ANKRD30B, MYO5A,
ARF6, PPM1N, CASP14, ANKRD18B, FCHO2, ANKFY1, UBE2S, PTPRH, NPR3, HNRNPA0, PAAF1, GPR108, CDC5L, PLCH2, ROS1, ZBED4, NUAK1, ZNF596, SPAST, DMC1, NEK2, THBS4, RPN1, RPS6KB1, ITGB2,
PPP1CB, CAPS, ACAP1, MAOB, EHBP1L1, STK26, TYK2, PRKAR2A, CLK4, INS, INAVA, CAMK2B, CASK, ASAP1, MYO1G, PLCG2, PSKH1, TXNDC8, PBRM1, PIDD1, TADA2B, TCF3, ASB5, RAD51B, PER3,
PTPRB, CABLES2, TRNAU1AP, ACVRL1, TXN, DIRAS2, DUSP21, DUSP14, SLC44A4, AFF4, FERMT2, GDI2, MCM5, CIB4, CAPN5, ASCC1, TEAD2, PRDX2, PDGFC, MYO9A, PSMC6, DLG1, TNS4, KANK1, ADCY3,
ACTA1, NCOA3, CYBA, SOX8, GSK3A, SIRT1, SGIP1, PI4KA, DNAJA3, CNN3, ADCY10, WWP2, FZR1, CCT2, CDK6, TES, LAMTOR3, FHOD1, APEX1, ANKRD20A3P, AQP3, UBE2I, CLK2, CHCHD7, PLCB4,
MAPK1, CASP6, PRKX, ARIH1, HERC5, PPCDC, INSRR, FRMD4A, SOS1, TREH, CASP9, CYP51A1, PIK3CD, PIK3CA, BOLA2B, TCF7L1, GNAI1, NME8, MERTK, PTPRM, MAP3K20, MPHOSPH8, GFM1, PIK3CB, UCP2,
ZNF789, ZAP70, POLE2, UBE2K, NEK5, ARAF, POLR3A, APPL1, SGK3, PTPN22, ACTB, KIF16B, GNG13, PPM1F, RHOG, GNG2, UBE3A, NAA15, SUGT1, PDP2, ATP2B3, TANC1, PRPS1, UBE2N, RAP1A,
IP6K3, AJUBA, RABL2B, CALM2, PTPRG, SNX16, MAPKAPK3, NME7, FHIP2B, RHOF, ERN1, TCEA2, RABEPK, PRELID1, EPHB2, SLC9C1, CXCL8, ARL4D, BMPR1B, SOD3, THOP1, CHN1, PTPN3, CDKN2B, DES,
ANKRD27, TXK, ARL1, MST1R, PLAGL2, TMED4, PCBP1, PRKAA1, PCMT1, SOX3, FER, LMLN, PTPRK, DUSP16, HCK, PTPRJ, PTK2B, ETV2, ZNF541, PRICKLE1, PRPS1L1, PKMYT1, ROCK1, METTL3, HNRNPCL1,
GPD1, HDAC10, MRPS2, RAP2B, MAP3K6, PLCZ1, MAP2K3, CEBPA, PYCR1, STK32B, NCAM2, ARL8A, MYF5, MAP3K19, DUSP23, HADHA, LIMS4, GUCY2C, PIH1D1, OXSR1, TNS1, IL4I1, PLCB1, HDAC9, SGK2,
SMG1, KRAS, PSMA2, PTPN5, ANKRD54, MIB2, GCH1, TIAL1, MYO18A, HELZ2, LYN, ITPKB, GNAT1, CAMKK1, GSPT2, FOSL2, LINS1, IL6, CCNA2, TUBA4A, ANKRD23, DHX15, NTRK1, MAP4K5, HIBCH,
TSSK2, DLGAP1, ASB16, EPHB3, NVL, MAP2K1, KREMEN2, CDC42, KLF13, GMIP, ULK2, SUPT3H, HUWE1, RALA, PASK, KLHDC9, GIT2, FCHO1, RASL11B, ETS1, DAXX, WSB1, HSPD1, CACNB1, TADA2A,
PIK3C2B, MOS, MCM2, SIPA1L2, UBE3C, ARID5A, MAP3K11, ESR1, GUCY2D, ACAT2, JUNB, ZFP57, SUV39H1, TFEC, RASD2, BUB1B, XRCC3, GTF2A2, OGT, IPO8, HNF4G, SNRNP35, SLC9A7, MYCBP2, DENND6B,
PPM1G, MYH10, BMP7, SIPA1L1, IQGAP1, HAL, ANKRD63, PPP3R2, SMAD6, WWC2, SOS2, PDAP1, CASP4, STK17B, MAP2K5, GNB4, RHOJ, MAPRE2, CCNK, WEE1, NKPD1, DLGAP5, TRIB3, GNG8, RRAGD,
FMN2, RHOU, MMP13, PPP2CB, ADCY1, YWHAB, EMP3, TRIP13, CIC, GNAT2, FEN1, PAK1, GRPEL1, ARHGEF39, PHACTR4, ASB10, RAB25, RAC2, CNBD2, ZNF185, DROSHA, ADAP1, ANKRD37, NEK4, FYRD1,
ZBTB17, GLRX3, ZMYND15, ANKRD62, AGAP5, BTK, HTRA2, EPHA4, LMNB1, PIAS1, CAMK2D, CAPN7, STK11, SPRR3, MEF2B, ZYX, DUSP19, FIGN, CSNK2A1, JDP2, RNF8, CYB5D1, ARL17B, PPP2R2A, PPTC7,
JAK1, LMCD1, CAMK2G, GNAT3, MKRN2OS, PHKG2, ARL14, GNG11, PNPLA7, NT5C3B, KLF17, ARL5C, TRAP1, LPP, ANKRD10, HACE1, PTK2, POTEF, SOD1, PTK7, ZNF33A, PPM1D, ATP2B4, GARS1, DICER1,
PFDN2, WDR90, CDH15, ANKRD53, PLCG1, STAT3, RSPO1, CAPZA1, KLHDC10, RPS6KA6, PGK2, DUSP10, PFN2, AQP9, MYH8, TUBGCP6, PAK3, ECHS1, MET, CDK9, GNA15, PRDX4, PTPRZ1, AGAP3, CACNG7,
ATP2A2, RASA2, CAPN12, ANKRD44, BRD2, MAP1S, CDC34, SMYD3, ACAP3, RABGGTB, EPHA5, MAPK8IP2, SYCP1, TBX2, HECTD2, SRSF6, ALAS2, RPAP3, SPAG9, PSTPIP1, TOM1, FEM1B, VAPA, CSTF2T, PIKFYVE,
EPHA1, ZNF236, TUBD1, ELK4, AQP4, RALGAPA1, HSP90B1, RHOQ, PRICKLE2, ESPL1, ILF2, TEN1-CDK3, PTPA, ILK, CREB5, KDM1A, USP32, GUCY1A1, ARL8B, DAPK3, MAPRE3, ADAP2, PRKCQ, SLA, RAB12,
TANC2, ARID4A, FNTB, AGAP10P, CCDC120, NPDC1, SRMS, ANKRD28, SOX18, DUSP8, MAP3K15, RAPGEF4, MYH1, IKZF3, BPGM, KPNB1, SLC26A8, NUP153, RAVER1, PSMD1, DLG3, CCNB2, SRPK2, CDK4, CYB5R2,
MAPK11, KLHDC2, AQP10, CAPN13, ZFP36L2, CCDC85A, DMPK, SUMO3, NLN, RPS23, OBSCN, AURKA, TRRAP, DYNC1LI1, CDK16, RAPGEF3, TRA2A, NOTCH3, LMF2, SETSIP, CTNNA2, TAGLN, PAF1, CCNC, USH1G,
BMP2, EPHB6, ARHGAP19, ARHGAP27, NOM1, EEF1B2, CFAP52, ACTN2, ABL1, HRAS, NCK2, MAGOH, FOS, PGK1, ASB13, MAPK8IP3, RAF1, VARS1, RAB21, PRKACB, GNB2, IRAK1, NME2, ERN2, ARHGAP15,
GUCY1A2, RASGRP4, STUB1, GNB5, ANKRD1, PHACTR1, BCL3, WWP1, FGR, DYRK2, ERF, ANK1, CARD18, CAPN6, MAGI1, ARHGAP12, PIM1, HUNK, MAP2K4, TMOD4, BRD4, PIAS4, PCID2, SLC66A1, TNK1,
CDC37, ERBB2, AGAP14P, MAPK10, ANKRD52, PTK6, PRTG, PLCD1, EPHA8, SLC9A3, VIM, CAPN8, SOX5, EEF1A1, AREL1, TRIO, GAMT, LMNTD1, CIT, SLC9B1, EPHB1, PIAS3, STK3, PFN1, KCTD6,
DLG2, NFKBIZ, ANK3, DYRK1A, DAAM2, GABPB1, HSFX2, DVL2, RCSD1, PPP1R12C, DIS3, RAB39A, AHI1, SMAD7, CDC25B, TIGD4, PTPRF, ATP5MC1, EIF4EBP2, ARL16, DDIT4, PGGT1B, DYNC1LI2, MEF2D, ZNF865,
MYL1, CDKN1A, FRMPD2, ANKS1B, NFYA, RESP18, ATM, MAZ, PPM1E, EPHA7, WDR18, SHANK2, NF1, ARL3, RASGRF1, HDAC3, CHN2, CDK2, UBE2R2, HMOX1, HDAC2, PRKG1, TNS3, RPP38, METTL14,
PPM1L, NISCH, SUB1, G2E3, HDAC5, PSKH2, POGZ, NEK10, PLCB2, ETV3L, LONRF2, PLCL2, ARPC3, TESK1, ARHGEF11, TTC33, FYN, DVL1, EFNB3, TUBA3C, GNG4, ANKRD66, ANKLE1, KSR2, BOLL,
SIAH2, PRKAG1, GFPT1, PPP2CA, GIT1, RALB, HDAC7, PTPN7, PDPK1, PTPRC, ANKRD50, FBXO42, GNG5, CARD9, FRK, UBE3B, KDM1B, KDR, DCLK3, BMP4, MYH6, SENP7, ESS2, ULK1, PFN4,
SOX15, WWC1, MAP3K14, SMARCB1, TBX3, ERG, EHBP1, MAP1A, PIM2, KLF4, ASB9, ACTN1, IPO7, RGS2, SOX6, CYB5A, ITSN1, MAX, RALYL, CASP7, PNCK, AGAP2, MYLK3, SRSF4, TSC2,
CDKN2C, NEK8, DUSP29, TUBGCP4, ARL6, PSMD10, CDK10, UBE2U, PTPN20, HECTD3, ASPM, SOX1, EFTUD2, STK16, PPIB, SOX17, ROR1, PIK3C2A, SSH3, CDYL2, CYB5R1, PTPN9, PGR, EIF2AK4, NTRK2,
EHHADH, TRIP6, RAB3GAP2, PIK3R3, MAPRE1, MYOZ3, CDC20, ARHGEF28, CASKIN2, ISCU, LTK, BIRC6, STK33, MPPE1, RASGRP1, SMAD9, CDON, MYLK4, PPEF1, RAC1, CSNK1E, TXNDC2, SLC2A10, ETV4, DUSP9,
ALDH18A1, ANKRD24, TGFB3, ERBB3, ZBTB12, BCL2L1, ECI2, TUBB8, SOX14, RASGRF2, CAMK1D, STK38, PPP2R2D, GABPA, MRAS, HSP90AA1, NCF4, TPM2, MAOA, SET, ARF5, MTPN, PRKACG, DUSP6, FOXO6,
ARHGEF3, ARF1, MAP3K9, NEK3, HDAC4, RAP1GAP2, UBE2Z, FNDC1, MUS81, NEK1, ROCK2, CSNK1A1L, SLC9A4, SMYD2, MYO5C, PAK5, IKBKB, ARF3, RASGRP3, CDC25C, SUMO4, DIS3L, PRKAR2B, NOD2, RHOD,
RPS21, PPM1B, POTEI, PTPRA, RPS6KA4, ITK, RBM3, LMO7, FOSL1, HMGCR, GNAI3, ELK3, DUSP7, BIN1, PKDCC, GNAQ, ITSN2, ARHGAP45, IPMK, LIMS1, SPTLC3, CCDC85B, SMAD1, TOM1L2, PRKAG3,
FKBP2, PTPN4, ZFP36L1, RACK1, PTPN11, ZNF366, ETV3, RDX, MAD2L1BP, ARL5B, CAPSL, TSPYL6, HNRNPA2B1, PLEKHH2, KANK2, CAPN2, ANK2, UBE2E3, TMEM160, EGFR, PLXNB2, MYH3, NME6, ANKRD17, SLC66A2,
HSPH1, UACA, CCNJL, TAGLN3, DAZL, ACTA2, DSTYK, DUSP12, ANKRA2, TOMM40L, SPRR1A, BMX, GREB1, PI4KB, BIN2, VAPB, CACNG1, HDLBP, BATF, HDAC1, UBE2D2, H3-7, ANKS6, NEDD4, CAMKK2,
SUMO2, MIB1, MMP9, GGA3, GNG10, NRAS, RAB11A, WDR13, CTTNBP2, CDC14B, ARAP3, ESR2, GPX4, PIM3, CAMK2A, CDC14A, FIGNL1, TNFSF10, APPL2, SMARCA4, TSPYL4, MAGI2, MATK, PTPDC1, NLRX1,
AMBRA1, RAB42, CSNK1D, GSPT1, HNF4A, SUPT6H, RPS4X, FES, BMPR1A, CAAP1, UBE2A, CDC27, DDX60L, PTPN21, CRY2, ISYNA1, PIAS2, GPD1L, ACTL6A, NEK7, ANKRD55, G3BP1, SLC9A5, MEF2C, TNFRSF1A,
VKORC1L1, LMNTD2, CALML3, TNNT3, NAXD, RAP1GAP, ANKRD36, DUOX1, IKZF5, USP10, CDK7, RAP1B, MEST, UBE2L6, MAPK6, CLK1, MYEF2, BUB1B-PAK6
